Epithelial cell, Stomach
Homo sapiens, CellMarker 2.0

Cell Ontology: CL:0000066
Papers: Troy/Tnfrsf19 marks epidermal cells that govern interfollicular epidermal renewal and cornification. Stem cell reports 2021 (PMID 34358453)
Tissue: Stomach
Condition: normal

Marker genes (1):
- TNFRSF19 (TNF receptor superfamily member 19): reported as TROY; experiment (PMID 34358453)
